tolerance induction to nonself antigen
Rattus norvegicus, Gene Ontology annotations

Tolerance induction in response to nonself antigens.

Identifier: GO:0002462
Parent terms: is a tolerance induction dependent upon immune response
Child terms with annotated genes: mucosal tolerance induction (3)
Aspect: biological process
Evidence codes: IMP mutant phenotype

Genes annotated directly (1):
- C3ar1 (complement C3a receptor 1): involved in, IMP PMID:12514742

Further genes annotated to more specific terms (3):
- Zbtb46 (zinc finger and BTB domain containing 46)
- Rorc (RAR-related orphan receptor C)
- Prdm16 (PR/SET domain 16)
